Compound: Dihydro-Beta-erythroidine
Species: Homo sapiens
Database: Probes & Drugs

Targets (5):
- CHRNA2 (cholinergic receptor nicotinic alpha 2 subunit): biochemical pActivity 5.29
- CHRNA3 (cholinergic receptor nicotinic alpha 3 subunit): biochemical pActivity 5.42
- CHRNA4 (cholinergic receptor nicotinic alpha 4 subunit): biochemical pActivity 6.57
- CHRNA6 (cholinergic receptor nicotinic alpha 6 subunit): biochemical pActivity 5.55
- CHRNA7 (cholinergic receptor nicotinic alpha 7 subunit): biochemical pActivity 5.11
